Curated Gene Ontology annotations of one organism
Evidence codes: ISS sequence or structural similarity

symbiont-mediated activation of host autophagy (biological process, GO:0039520)
- P14337 (Genome polyprotein): involved in, ISS

extracellular region (cellular component, GO:0005576)
- P14337: located in, ISS

host cell cytoplasm (cellular component, GO:0030430)
- P14337: located in, ISS

host cell endoplasmic reticulum membrane (cellular component, GO:0044167)
- P14337: located in, ISS

host cell mitochondrion (cellular component, GO:0033650)
- P14337: located in, ISS

host cell nucleus (cellular component, GO:0042025)
- P14337: located in, ISS

virion membrane (cellular component, GO:0055036)
- P14337: located in, ISS

Organism: Dengue virus 2 Thailand/0168/1979
